H3K27me3 Stomach Mucosa
Homo sapiens, Enrichr library Epigenomics Roadmap HM ChIP-seq

Set type: genes marked by a histone modification in a cell type, from ChIP-seq
Resource: http://www.roadmapepigenomics.org/

Genes (1250):
A4GALT, AASS, ABCA2, ABCB4, ABCC4, ABCG2, ABO, ABTB2, ACADL, ACE, ACHE, ACSS3, ACTC1, ACTL9, ADAM12, ADAM19, ADAM22, ADAM8, ADAMTS12, ADAMTS16, ADAMTS19, ADAMTS2, ADAMTS20, ADAMTS3, ADAMTS5,
ADAMTS9, ADAMTSL3, ADCY9, ADORA2A, ADORA2B, ADRA1A, AEBP1, AFAP1L1, AFF2, AGAP3, AHNAK2, AIRE, AJAP1, AKAP12, ALDH3A1, AMDHD1, AMPH, ANGPTL2, ANK3, ANKLE1, ANKRD1, ANKRD13B, ANKRD45, ANO3, ANPEP,
ANTXRL, ANXA2, ANXA2P2, ANXA3, AOC3, APLN, APOB, APOE, AQP3, AQP4, AQP5, ARHGAP29, ARHGAP36, ARHGAP6, ARL10, ART1, ARVCF, ASB16, ASCL4, ASXL3, ATOH7, ATP12A, ATP13A2, ATP1B2, ATP2C2,
ATP6V0E2, ATP8A2, ATRNL1, B3GAT2, B4GALT6, BACE1, BAG2, BAHCC1, BANF2, BARHL1, BARX2, BATF, BATF3, BDKRB1, BDKRB2, BEND6, BEST2, BFSP2, BHLHE41, BLMH, BLVRA, BLVRB, BMP8A, BMP8B, BNIP3,
BPIFC, BSN, BSX, C1QL3, C1R, C2CD4A, C2CD4D, CA14, CA4, CA8, CACHD1, CACNA1D, CACNA2D1, CACNB2, CACNB4, CADM4, CADPS, CALCR, CALHM2, CAMK1D, CAMK2N2, CAND2, CAP2, CARD14, CASKIN1,
CASP14, CASZ1, CBLN4, CCDC102A, CCDC149, CCDC169, CCDC169-SOHLH2, CCDC27, CCDC38, CCDC60, CCDC63, CCDC78, CCDC80, CCIN, CCK, CCKBR, CCL2, CCNA1, CCND1, CCR4, CD109, CD177, CD209, CD248, CD3G,
CD70, CDC50B, CDCA7, CDCP1, CDH1, CDH11, CDH12, CDH16, CDH18, CDH20, CDH6, CDH7, CDH8, CDHR5, CDK5R1, CDK6, CDO1, CDS1, CEACAM21, CEND1, CER1, CERS3, CERS4, CFAP144, CFAP144P1,
CGA, CGNL1, CHAD, CHDH, CHMP4C, CHN1, CHN2, CHST11, CHST9, CHSY3, CIB4, CIMIP2A, CLCN4, CLDN5, CLDN9, CLEC10A, CLGN, CLIC3, CLK3, CLSTN3, CLU, CMTM8, CNFN, CNIH3, CNKSR2,
CNN1, CNNM2, CNTN1, CNTN4, CNTNAP1, CNTNAP2, CNTNAP5, COCH, COL11A1, COL1A2, COL24A1, COL5A1, COL6A5, COLEC12, COMP, CORO2B, CPNE2, CPNE8, CPT1B, CPT1C, CREB3L1, CRHBP, CRIP3, CRISPLD2, CRYGA,
CRYGD, CSMD1, CSPG4, CST6, CTHRC1, CTNNA2, CTNNA3, CTNND2, CTSF, CXADR, CXCL1, CXCL2, CXCL3, CXCL5, CXCL6, CXCR1, CYBRD1, CYFIP2, CYGB, CYP11B1, CYP11B2, CYP1A2, CYP1B1, CYP2A13, CYP2A6,
CYP2A7, CYP2F1, CYP2F2P, CYP2G1P, CYP39A1, CYTL1, DAB2, DACH2, DAPK2, DBH, DBN1, DBX2, DCLK1, DGCR6, DGCR6L, DHCR24, DKKL1, DLEC1, DLG5, DLGAP2, DLL1, DMRTA1, DNAH10, DNAH11, DNAH7,
DNAJC5G, DNER, DOC2B, DOC2GP, DOCK10, DOCK2, DOK6, DPP4, DPP6, DPT, DPY19L2, DPY19L2P1, DPY19L2P2, DPYS, DPYSL3, DSC3, DSP, DTNA, DTX3, DYNC1I1, DYRK4, DYSF, EBF3, EBF4, ECE1,
EDIL3, EFEMP1, EFNA1, EFNA3, EGFL7, EHD2, ELAVL3, EMILIN3, EML1, EML5, EN2, ENO2, ENPP1, ENPP6, EPB41L3, EPCAM, EPHA5, EPHA7, EPHB4, EPHX3, EPN3, EREG, ESRP1, ESX1, ETNK2,
ETV4, EVC2, F13A1, F2R, F2RL1, F2RL3, F7, FADS6, FAM133A, FAM133B, FAM135B, FAM162B, FAM171B, FAM178B, FAM20C, FAM43A, FAM47E, FAM47E-STBD1, FAT1, FAT4, FBLIM1, FBLL1, FBLN1, FBLN5, FBXL16,
FBXL7, FBXO17, FBXO27, FBXO32, FBXO41, FERMT2, FFAR2, FGD5, FGF10, FGF14, FGF20, FGFR1, FGFR3, FGG, FHL1, FIBIN, FIGN, FILIP1, FKBP10, FMNL2, FNBP1, FOSL1, FOXF2, FOXI2, FOXI3,
FOXQ1, FRAS1, FREM1, FREM3, FRZB, FSD1, FUT9, FXYD5, FZD10, FZD3, GAB3, GABRA2, GABRG3, GABRQ, GABRR1, GALNT12, GALNT3, GALNT6, GALNTL6, GALP, GAMT, GAS7, GAST, GATA6, GATM,
GCKR, GDF11, GDPD5, GFAP, GFER, GFI1, GFPT2, GFRA3, GHR, GHSR, GIMAP8, GJB2, GJD2, GLIS3, GLRA1, GLRB, GLRX3, GMNC, GNAI1, GNAZ, GNG11, GNG13, GNMT, GP5, GPC3,
GPC4, GPC5, GPC6, GPM6B, GPR139, GPR153, GPR158, GPR161, GPR176, GPR179, GPR26, GPR50, GPR62, GPR88, GPRC5A, GPX6, GRB14, GRHL3, GRIA3, GRIA4, GRID2, GRIK1, GRIN3B, GRM2, GRM3,
GRM6, GSC2, GXYLT2, GYPC, HAAO, HAGHL, HAP1, HAPLN1, HAPLN3, HAS3, HCAR1, HCRTR1, HECW2, HFM1, HIC1, HIVEP3, HK2, HMGA2, HOMER3, HOXC11, HR, HS3ST1, HS3ST2, HS3ST3B1, HS6ST1,
HSD17B14, HSPB2, HSPB6, HTR1A, HTR2C, HTRA4, HYMAI, ICAM1, ICAM5, ID1, IFITM2, IFITM3, IGF2BP3, IGFBP6, IGLL1, IGLL5, IGSF21, IHH, IKZF3, IL12A, IL17C, IL17D, IL17F, IL17RB, IL1RAPL2,
IL5RA, IMPDH1, INPP4B, INSM1, IRF5, IRX1, IRX3, IRX4, ISM2, ISYNA1, ITGA1, ITGA6, ITM2A, ITPR1, JAKMIP1, JAKMIP2, JAM2, KBTBD11, KCNA1, KCNA4, KCNA5, KCNB2, KCNC4, KCNG2, KCNH8,
KCNIP4, KCNJ4, KCNJ8, KCNK1, KCNK10, KCNK5, KCNK9, KCNN2, KCNT2, KCNV1, KCTD1, KCTD8, KDR, KEL, KHDRBS2, KHDRBS3, KIAA0319, KIAA1549, KIAA1614, KIF19, KIF26A, KIF3C, KIFC3, KIRREL2, KISS1,
KL, KLC2, KLF4, KLHL1, KLHL14, KLHL23, KLHL33, KLHL34, KLK14, KLK7, KRABD3, KRT16, KRT17, KRT28, KRT5, KRT72, KRT78, KRT8, KRTAP10-1, KRTAP10-10, KRTAP10-11, KRTAP10-12, KRTAP10-2, KRTAP10-3, KRTAP10-4,
KRTAP10-5, KRTAP10-6, KRTAP10-8, KRTAP10-9, KRTAP12-2, KRTAP12-3, KRTAP2-1, KRTAP2-2, KRTAP2-3, KRTAP2-4, KRTAP3-3, KRTAP4-1, KRTAP5-10, KRTAP5-2, KRTAP5-4, KRTAP5-7, KRTAP9-2, KRTAP9-3, KRTAP9-4, KRTAP9-6, KRTAP9-7, KRTAP9-8, KRTAP9-9, KTN1, KY,
L3MBTL1, L3MBTL4, LAD1, LAMA5, LAMB1, LAMP3, LCK, LCN15, LCN6, LECT2, LGI4, LHCGR, LHFPL3, LIMD2, LINGO3, LIPG, LMOD1, LONRF2, LOX, LOXHD1, LPAR3, LRFN5, LRP1B, LRP6, LRP8,
LRRC20, LRRC25, LRRC34, LRRC3B, LRRC3C, LRRC55, LRRC56, LRRC8E, LRRIQ4, LRRK1, LRRTM1, LYPD1, LYPD2, LYPD5, LYSMD2, MACF1, MAGEL2, MAGI1, MAK, MAL2, MAMLD1, MAP1A, MAP2, MAP3K12, MAP3K9,
MAST1, MAST4, MAT1A, MATK, MATN2, MATN3, MC3R, MCAM, MCC, MCHR1, MCOLN2, MCTP1, MDFIC, MDGA2, MED12L, MEGF10, MEGF6, MEOX2, MERTK, MEX3A, MFAP3L, MGA, MIAT, MICOS10-NBL1, MIP,
MIR1179, MIR124-3, MIR125B1, MIR206, MIR346, MIR675, MITF, MIXL1, MKLN1, MLPH, MME, MMP16, MMP20, MMP23B, MMP24, MMRN1, MOCOS, MPP1, MPP3, MPZL2, MRAS, MRGPRX2, MRGPRX3, MRGPRX4, MS4A7,
MT1X, MT2A, MTMR7, MTNR1B, MXRA7, MXRA8, MYCN, MYF5, MYO10, MYO1F, MYO5A, MYO7A, MYO7B, MYOC, NAALAD2, NACAD, NALCN, NBEA, NBL1, NCALD, NCAM2, NCAN, NCCRP1, NCKAP5, NCS1,
NECAB2, NETO1, NETO2, NEURL1B, NEUROG2, NEXN, NFAM1, NFATC2, NFE2, NFIL3, NHSL2, NINJ2, NIPAL1, NKAIN2, NKAIN3, NKAPL, NKD1, NKX1-2, NKX2-3, NKX6-3, NLGN2, NLGN4X, NLGN4Y, NLRC3, NLRP10,
NLRP6, NMBR, NMUR1, NOL4, NOS1AP, NOTCH1, NOTUM, NOVA1, NOVA2, NPB, NPFFR2, NPM2, NPR3, NPW, NPY, NRARP, NRCAM, NRG1, NRIP2, NSUN7, NT5M, NTNG1, NUDT10, NUDT11, NUP210,
OCA2, OLFM3, OLIG3, OPRK1, OPRM1, OR1A1, OR1A2, OR52L1, OR52L2P, OR7C1, OR7C2, ORAI2, OSBP2, OSBPL3, OSBPL6, OSMR, OTOP1, OVCH2, OVOL2, OXR1, OXTR, PACSIN3, PALM, PATE1, PAWR,
PAX9, PCDH10, PCDHAC2, PCDHGA1, PCP4L1, PDK1, PDLIM3, PDLIM4, PDPN, PDZD2, PDZD7, PDZRN3, PELO, PEPD, PEX5L, PGBD1, PGBD2, PHLDA3, PHYHIPL, PIF1, PIGR, PIP5K1B, PITPNM3, PKDCC, PKP2,
PLA2G2D, PLA2G3, PLCB1, PLCD1, PLCD4, PLCE1, PLD4, PLD5, PLEC, PLEK2, PLEKHG1, PLEKHO2, PLIN4, PLLP, PLSCR4, PLVAP, PLXDC2, PLXNC1, PNLIP, PNMA3, PNMT, PODN, PODXL2, POMC, POMT1,
PON3, POPDC1, POU3F2, POU4F3, PPEF2, PPFIA2, PPM1L, PPM1M, PPP1R42, PRDM14, PRDM6, PREX1, PRG2, PRKCB, PRKCG, PROM1, PROS1, PRR5, PRR9, PRSS22, PRSS33, PRSS36, PRSS8, PRX, PSTPIP2,
PTCH2, PTCHD3, PTGDR2, PTGER1, PTGES, PTGS2, PTH1R, PTH2, PTMS, PTPN13, PTPN14, PTPN21, PTPRE, PTPRG, PTPRT, PTPRU, PTPRZ1, PTX3, PYGL, QPCT, R3HDML, RAB11FIP3, RAB15, RAB33A, RAB3C,
RADIL, RAMP1, RASAL1, RASD1, RASL10A, RASL10B, RASL11B, RASSF10, RASSF2, RASSF8, RBM11, RBMS1, RBMS3, RBP1, RCAN2, REEP2, REG3A, REG3G, RELN, REM1, RET, RFPL1, RFPL2, RFPL3, RFPL4A,
RFPL4AL1, RGS14, RGS22, RGS7, RGS7BP, RHBDF1, RHOV, RIIAD1, RIMKLA, RIMS1, RIPPLY2, RNASE10, RNF180, RNF182, RNF212, RNF223, RNF39, ROBO1, ROPN1, ROPN1B, ROR1, ROR2, RORA, RORB, RP1L1,
RPRM, RRM2, RSPH4A, RSPO3, RTKN, RTN2, RUNDC3B, RUNX3, S100A7, S100A7A, S100A7P3, SAA4, SACK1A, SACK1B, SACS, SALL2, SALL3, SATB1, SATB2, SBSN, SCGB1C1, SCGB1C2, SCIN, SCML4, SCN1B,
SCN9A, SCRN1, SCTR, SCUBE2, SDK1, SDK2, SEC14L4, SEC31B, SEMA3A, SEMA6C, SEMA6D, SERP2, SERPINA5, SERPINE2, SERTAD4, SERTM1, SESN3, SEZ6L2, SFRP2, SFRP4, SFTPA1, SFTPA2, SFXN3, SGCA, SGCZ,
SGIP1, SGPP2, SH2D4A, SH3BP4, SHISA2, SHISA3, SIAH3, SIGIRR, SIGLEC14, SIGLEC5, SKOR1, SLAIN1, SLAMF8, SLAMF9, SLC10A6, SLC12A8, SLC16A11, SLC16A9, SLC17A2, SLC1A1, SLC1A3, SLC22A16, SLC22A23, SLC22A3, SLC22A4,
SLC22A7, SLC24A2, SLC24A3, SLC25A21, SLC25A27, SLC26A8, SLC29A2, SLC2A14, SLC2A3, SLC30A10, SLC32A1, SLC34A1, SLC35D3, SLC35F4, SLC43A2, SLC43A3, SLC46A1, SLC46A3, SLC47A1, SLC47A2, SLC4A3, SLC5A7, SLC5A8, SLC5A9, SLC6A13,
SLC6A2, SLC6A20, SLC6A3, SLC6A4, SLC6A6, SLC7A10, SLC7A14, SLC7A3, SLC9A2, SLCO2A1, SLCO5A1, SLIT1, SLIT2, SMARCD3, SMOX, SNAP25, SNCA, SNX22, SNX31, SOHLH1, SOHLH2, SORBS3, SORCS1, SORCS2, SOSTDC1,
SOX11, SOX3, SOX5, SP8, SPAG6, SPATA18, SPATC1, SPDEF, SPDYE4, SPECC1, SPHKAP, SPIB, SPINK2, SPOCK3, SPP1, SPTBN4, SRD5A2, SRGAP3, SRRM3, SRRM4, SRY, ST18, ST3GAL2, ST6GAL1, ST6GALNAC3,
ST6GALNAC5, ST8SIA1, ST8SIA4, ST8SIA6, STAC, STEAP4, STOX1, STX11, STX2, STXBP1, SULF1, SULF2, SULT2B1, SV2A, SYBU, SYCP1, SYDE1, SYN3, SYNC, SYNE1, SYNGAP1, SYNJ2, SYNPO2, SYNPR, SYT10,
SYT14, SYT17, SYTL1, TACR3, TANC1, TARBP2, TAS1R3, TAS2R40, TBC1D1, TBC1D14, TBL1X, TBL1Y, TBX10, TBX3, TCEAL5, TCERG1L, TCF24, TCL1A, TEAD4, TEKT2, TF, TFAP2C, TFAP2E, TFCP2L1, TFPI2,
TFR2, TG, TGFA, TGM3, THBS1, THBS4, TIMP3, TIMP4, TJP2, TLL1, TLR2, TM4SF19, TMC6, TMEM130, TMEM132A, TMEM132C, TMEM145, TMEM196, TMEM215, TMEM229A, TMEM45B, TMEM97, TMOD2, TMPRSS4, TMPRSS6,
TNFAIP2, TNR, TOX3, TPBG, TPM1, TPM3, TRIM7, TRPA1, TRPC4, TRPC5, TRPC6, TRPS1, TRPV4, TSHZ2, TSKU, TSPAN2, TSPYL5, TTC28, TTC29, TTC39A, TTC7B, TTPA, TTR, TUBA1A, TXNRD1,
UBASH3B, UBE2Q2, UCHL1, UCMA, UGT8, UHRF1, UMOD, UNC13A, UNC80, USP2, USP43, VASH1, VEGFC, VGLL3, VIPR2, VPS37D, VSIG8, VSNL1, VTCN1, VWA2, WFDC10A, WFDC10B, WFIKKN2, WIPF3, WNK3,
WNT10A, WNT4, WTIP, WWC1, WWC2, ZBTB7C, ZC3H12D, ZCCHC12, ZCCHC18, ZDHHC19, ZDHHC2, ZDHHC22, ZFHX4, ZMAT4, ZMYND15, ZNF365, ZNF385B, ZNF385C, ZNF483, ZNF503, ZNF608, ZNF804A, ZNF853, ZPBP, ZSWIM2
